Organism: Rattus norvegicus
Source: Gene Ontology annotations
Aspect: molecular function
Evidence codes: IBA biological aspect of ancestor; IDA direct assay; IEA electronic annotation; ISO sequence orthology

Genes annotated directly (7):
- Arsj (arylsulfatase family, member J): enables, IEA; IBA
- Arsi (arylsulfatase family, member I): enables, IEA; IBA
- Sgsh (N-sulfoglucosamine sulfohydrolase): enables, IEA
- Sulf2 (sulfatase 2): enables, IEA
- Ids (iduronate 2-sulfatase): enables, IEA; ISO
- Arsb (arylsulfatase B): enables, IDA PMID:2884099; IEA; IBA
- Sulf1 (sulfatase 1): enables, IEA

Genes annotated directly: enables, ISO (4):
Galns, Gns, Sts, Arsa

Further genes annotated to more specific terms (3):
- Arsl (arylsulfatase L)
- Arsg (arylsulfatase G)
- Arsk (arylsulfatase family, member K)

GO term: sulfuric ester hydrolase activity
Catalysis of the reaction: RSO-R' + H2O = RSOOH + R'H. This reaction is the hydrolysis of a sulfuric ester bond, an ester formed from sulfuric acid, O=SO(OH)2.
Identifier: GO:0008484
Synonyms: sulfatase activity; sulphuric ester hydrolase activity
Parent terms: is a hydrolase activity, acting on ester bonds
Child terms with annotated genes: N-acetylgalactosamine-4-sulfatase activity (1); arylsulfatase activity (9); cerebroside-sulfatase activity (1); iduronate-2-sulfatase activity (1); steryl-sulfatase activity (2); N-acetylglucosamine-6-sulfatase activity (3); glucuronate-2-sulfatase activity (1); N-sulfoglucosamine-3-sulfatase activity (1); N-acetylgalactosamine-6-sulfatase activity (2)
